nephrotic syndrome type 13
Mus musculus, Alliance of Genome Resources disease annotations

A familial nephrotic syndrome characterized by early onset of steroid-resistant nephrotic syndrome and focal segmental glomerulosclerosis that has material basis in homozygous mutation in the NUP205 gene on chromosome 7q33.

Identifier: DOID:0080381
Synonyms: NPHS13; NUP205-RELATED CONDITION
Parent terms: is a autosomal recessive disease; is a familial nephrotic syndrome
Evidence codes: IEA electronic annotation

Associated genes (1):
- Nup205 (nucleoporin 205): implicated via orthology, IEA based on NUP205 (Hsa)
